hand, foot and mouth disease
Xenopus laevis, Alliance of Genome Resources disease annotations

A viral infectious disease that results in infection located in skin, has material basis in Enterovirus A (Enterovirus alphacoxsackie), which are transmitted by contaminated fomites, and transmitted by contact with nose and throat secretions, saliva, blister fluid and stool of infected persons. The infection has symptom fever, has symptom poor appetite, has symptom malaise, has symptom sore throat, has symptom painful sores in the mouth, and has symptom skin rash on the palms of the hands and soles of the feet.

Identifier: DOID:10881
Synonyms: Hand, Foot, Mouth Disease; HFMD; vesicular stomatitis and exanthem
Parent terms: is a Coxsackievirus Infections; is a viral infectious disease
Evidence codes: IEA electronic annotation

Associated genes (3):
- actb.L (actin, beta L homeolog): marker via orthology, IEA based on ACTB (Hsa)
- actb.S (actin, beta S homeolog): marker via orthology, IEA based on ACTB (Hsa)
- ren.S (renin S homeolog): implicated via orthology, IEA based on REN (Hsa)
